Organism: Homo sapiens
Source: Harmonizome dataset DISEASES Text-mining Gene-Disease Association Evidence Scores
Set type: disease
Association: gene-disease associations from automated text-mining of biomedical literature
Measurement: association by text-mining

Genes (46):
PROS1, F5, SERPINC1, F2, PROC, COX5A, MTHFR, SERPIND1, THBD, PLG, F7, F8, F12, PROCR, PLAT, F3, DHX40, PAFAH1B2, INSC, F9, SERPINA5, NONO, ENGASE, HRG, HNF1A,
SLC7A4, STAC, SERPINA10, FOXM1, VWF, ASRGL1, GABRD, SERPINA1, NFIC, NFIX, PF4, SERPINE1, CFP, RPGRIP1L, PIGA, GCNT2, CTSH, SEC23B, CDSN, SERPINF2, SERPINB2

Gene set: protein c deficiency
